Organism: Homo sapiens
Source: DGIdb

Targets (9):
- AURKA (aurora kinase A): DTC
- PRKACA (protein kinase cAMP-activated catalytic subunit alpha): DTC
- MARK2 (microtubule affinity regulating kinase 2): DTC
- MARK3 (microtubule affinity regulating kinase 3): DTC
- PDPK1 (3-phosphoinositide dependent protein kinase 1): DTC
- RPS6KA3 (ribosomal protein S6 kinase A3): DTC
- PRKCD (protein kinase C delta): DTC
- CHEK2 (checkpoint kinase 2): DTC
- CHEK1 (checkpoint kinase 1): DTC

Compound: DIMETHYLADENINE
